Organism: Rattus norvegicus
Source: Rat Genome Database disease ontology annotations
Evidence codes: ISO sequence orthology

Genes annotated directly (1):
- Phkg2 (phosphorylase kinase catalytic subunit gamma 2): ISO from ClinVar PMID:27207549

Disease: Mauriac Syndrome
Identifier: DOID:9000866
Synonyms: Dwarfism-hepatomegaly-obesity-juvenile diabetes syndrome; Mauriac's syndrome
Parent terms: is a Diabetes Complications; is a type 1 diabetes mellitus
